Organism: Homo sapiens
Source: Harmonizome dataset DisGeNET Gene-Phenotype Associations
Set type: phenotype
Association: gene-phenotype associations curated from genetic association studies
Measurement: genetic association by data aggregation from genome-wide association and other genetic association studies

Genes (74):
ECEL1, TPM2, GDNF, RBM8A, PCGF2, LMOD3, ECE1, FBN1, TP53RK, NRTN, NEB, CRPPA, COG7, ACTA1, EDN3, TNNT3, MYH3, WDR4, GTF2IRD1, CHST11, ATAD1, ANKLE2, EDNRB, CRLF1, TNNI2,
STUB1, NEK9, COL6A1, ALG3, PLA2G6, CLIP2, EXOSC9, NUP133, NALCN, TAPT1, PYCR1, BAZ1B, COL12A1, BLTP1, SEMA3C, KCNH1, ERCC1, GTF2I, NUP107, ALG13, RFC2, SLC9A6, DSE, SEMA3D, LIFR,
L1CAM, MYBPC1, TBL2, ALDH18A1, AP4M1, ELN, FBN2, TPRKB, GPKOW, LAGE3, COL6A3, COL6A2, KLHL40, OSGEP, RET, KLHL41, PHGDH, UBA1, WDR73, RFT1, CHST14, ADGRG6, LIMK1, SYNE1

Set: Adducted Thumb
In the resting position, the tip of the thumb is on, or near, the palm, close to the base of the fourth or fifth finger. (Human Phenotype Ontology, HP_0001181)
Link: https://www.disgenet.org/browser/0/1/0/C3554617
